phospholipase C-activating G-protein coupled receptor signaling pathway (GO:0007200)
Drosophila melanogaster, FlyEnrichr library GO Biological Process 2018

Set type: genes annotated to a Gene Ontology biological process

Genes (9):
Oamb, ninaE, 5-HT1A, mtt, mAChR-A, Gbp1, Itpr, 5-HT1B, norpA
